# TL 102 hydrobromide

Organism: Homo sapiens
Source: Probes & Drugs

Targets (11):
- ADRA1A (adrenoceptor alpha 1A): biochemical pActivity 4.82
- ADRA1B (adrenoceptor alpha 1B): biochemical pActivity 4.82
- ADRA1D (adrenoceptor alpha 1D): biochemical pActivity 4.82
- ADRA2A (adrenoceptor alpha 2A): biochemical pActivity 7.1
- ADRA2B (adrenoceptor alpha 2B): biochemical pActivity 7.1
- ADRA2C (adrenoceptor alpha 2C): biochemical pActivity 7.1
- DRD1 (dopamine receptor D1): biochemical pActivity 8.4
- DRD2 (dopamine receptor D2): biochemical pActivity 8.4
- DRD3 (dopamine receptor D3): biochemical pActivity 8.4
- DRD4 (dopamine receptor D4): biochemical pActivity 8.4
- DRD5 (dopamine receptor D5): biochemical pActivity 8.4
